Organism: Caenorhabditis elegans
Source: Gene Ontology annotations
Aspect: biological process
Evidence codes: IEA electronic annotation; IMP mutant phenotype

Genes annotated directly (1):
- gpc-1 (Guanine nucleotide-binding protein subunit gamma): involved in, IMP PMID:11867526

Genes annotated directly: involved in, IEA (4):
egl-47, gur-3, lite-1, gpc-2

Further genes annotated to more specific terms (9):
rgs-1 gcy-34 gcy-33 egl-4 rgs-3 odr-1 glr-1 gpa-3 gcy-27

GO term: sensory perception of taste
The series of events required for an organism to receive a gustatory stimulus, convert it to a molecular signal, and recognize and characterize the signal. Gustation involves the direct detection of chemical composition, usually through contact with chemoreceptor cells. This is a neurological process.
Identifier: GO:0050909
Synonyms: gustation; sense of taste; taste; taste perception
Parent terms: is a sensory perception of chemical stimulus
Child terms with annotated genes: sensory perception of bitter taste (9)
